# RELA (RELA proto-oncogene, NF-kB subunit) (part 4 of 15)

Organism: Homo sapiens
Source: GTRD 20.06
Method: at least one ChIP-seq meta-cluster of the factor in the promoter, -1000 to +100 bp from the transcription start site

Bound genes, continued:
CT55P2, CT62, CT66, CT69, CT70, CT75, CT83, CTAGE1, CTAGE11P, CTAGE12P, CTAGE13P, CTAGE14P, CTAGE16P, CTAGE7P, CTB-30L5.1, CTBP1, CTBP1-AS, CTBP1-DT, CTBP2, CTBP2P4, CTBP2P7, CTBS, CTC1, CTCF, CTCFL,
CTDNEP1, CTDP1, CTDP1-DT, CTDSP1, CTDSP2, CTDSPL, CTDSPL2, CTF1, CTF2P, CTH, CTHRC1, CTIF, CTLA4, CTNNA1, CTNNA1-AS1, CTNNA2, CTNNA3, CTNNAL1, CTNNB1, CTNNBIP1, CTNNBL1, CTNND1, CTNND2, CTNS, CTPS1,
CTPS2, CTR9, CTRB1, CTRB2, CTRC, CTSA, CTSB, CTSC, CTSD, CTSE, CTSF, CTSH, CTSK, CTSL, CTSL3P, CTSO, CTSS, CTSV, CTSW, CTSZ, CTTN, CTTNBP2, CTTNBP2NL, CTU1, CTU2,
CTXN1, CTXN2, CTXN3, CU104787.1, CUBN, CUBNP1, CUEDC1, CUEDC2, CUL1, CUL2, CUL3, CUL4A, CUL4B, CUL5, CUL7, CUL9, CUTA, CUTALP, CUTC, CUX1, CUX2, CUZD1, CWC15, CWC22, CWC25,
CWC27, CWF19L1, CWF19L2, CWH43, CX3CL1, CX3CR1, CXADR, CXCL1, CXCL10, CXCL11, CXCL12, CXCL13, CXCL14, CXCL16, CXCL17, CXCL2, CXCL3, CXCL5, CXCL6, CXCL8, CXCL9, CXCR1, CXCR2, CXCR3, CXCR4,
CXCR5, CXCR6, CXorf38, CXorf58, CXorf66, CXXC1, CXXC4, CXXC4-AS1, CXXC5, CXXC5-AS1, CYB561, CYB561A3, CYB561D1, CYB561D2, CYB5A, CYB5B, CYB5D1, CYB5D2, CYB5R1, CYB5R2, CYB5R3, CYB5R4, CYB5R5, CYBA, CYBB,
CYBC1, CYBRD1, CYC1, CYCS, CYCSP3, CYCSP5, CYCSP53, CYCSP55, CYCSP56, CYFIP1, CYFIP2, CYGB, CYKILR, CYLD, CYLD-AS1, CYMP, CYMP-AS1, CYP11A1, CYP11B1, CYP17A1, CYP19A1, CYP1A1, CYP1B1, CYP1B1-AS1, CYP20A1,
CYP24A1, CYP26A1, CYP26B1, CYP26C1, CYP27A1, CYP27B1, CYP27C1, CYP2A13, CYP2A6, CYP2A7, CYP2AB1P, CYP2AC1P, CYP2B6, CYP2B7P, CYP2C18, CYP2C56P, CYP2C60P, CYP2C61P, CYP2C9, CYP2D6, CYP2E1, CYP2F1, CYP2G1P, CYP2R1, CYP2S1,
CYP2T1P, CYP2T3P, CYP2U1, CYP2U1-AS1, CYP2W1, CYP39A1, CYP3A4, CYP3A43, CYP3A5, CYP3A7, CYP3A7-CYP3A51P, CYP46A1, CYP4A11, CYP4A27P, CYP4A43P, CYP4B1, CYP4F11, CYP4F12, CYP4F22, CYP4F26P, CYP4F27P, CYP4F29P, CYP4F3, CYP4F33P, CYP4F35P,
CYP4F36P, CYP4F8, CYP4V2, CYP4X1, CYP4Z1, CYP4Z2P, CYP51A1, CYP51A1-AS1, CYP7A1, CYP7B1, CYP8B1, CYREN, CYRIA, CYRIB, CYS1, CYSLTR2, CYSRT1, CYSTM1, CYTH1, CYTH2, CYTH3, CYTH4, CYTIP, CYTOR, CYYR1-AS1,
CZIB, CZIB-DT, D21S2088E, D2HGDH, DAAM1, DAAM2, DAAM2-AS1, DAB1, DAB1-AS1, DAB2, DAB2IP, DACH1, DACH2, DACT1, DACT3, DACT3-AS1, DAD1, DAG1, DAGLA, DAGLB, DALRD3, DANCR, DAND5, DANT2, DAO,
DAOA, DAOA-AS1, DAP, DAP-DT, DAP3, DAPK1, DAPK2, DAPK2-AS1, DAPK3, DAPL1, DAPP1, DARS1, DARS1-AS1, DARS2, DAW1, DAXX, DAZAP1, DAZAP2, DAZL, DBF4, DBF4B, DBF4P3, DBH, DBH-AS1, DBI,
DBIL5P, DBIL5P2, DBN1, DBNDD1, DBNDD2, DBNL, DBP, DBR1, DBT, DCAF1, DCAF10, DCAF11, DCAF12, DCAF12L1, DCAF13, DCAF15, DCAF16, DCAF17, DCAF4, DCAF4L2, DCAF5, DCAF6, DCAF7, DCAF8, DCAF8-DT,
DCAKD, DCBLD1, DCBLD2, DCC, DCDC1, DCDC2, DCDC2C, DCHS1, DCHS2, DCK, DCLK1, DCLK2, DCLK3, DCLRE1A, DCLRE1B, DCLRE1C, DCN, DCP1A, DCP1B, DCP2, DCPH1, DCPS, DCST1, DCST1-AS1, DCST2,
DCSTAMP, DCTD, DCTN1, DCTN1-AS1, DCTN2, DCTN3, DCTN4, DCTN5, DCTN6, DCTN6-DT, DCTPP1, DCUN1D1, DCUN1D2, DCUN1D3, DCUN1D4, DCUN1D5, DCX, DCXR, DCXR-DT, DDA1, DDAH1, DDAH2, DDB1, DDB2, DDC,
DDC-AS1, DDERMMAL, DDHD1, DDHD1-DT, DDHD2, DDI2, DDIAS, DDIT3, DDIT4, DDIT4-AS1, DDIT4L, DDN, DDN-AS1, DDO, DDOST, DDR1, DDR2, DDRGK1, DDTP1, DDX1, DDX10, DDX10P2, DDX11, DDX11-AS1, DDX11L10,
DDX11L17, DDX11L2, DDX11L5, DDX12B, DDX17, DDX18, DDX18P2, DDX18P3, DDX19A, DDX19A-DT, DDX19B, DDX20, DDX20P1, DDX21, DDX23, DDX24, DDX25, DDX27, DDX28, DDX31, DDX39A, DDX39B, DDX39B-AS1, DDX39BP2, DDX3P2,
DDX3X, DDX3Y, DDX4, DDX41, DDX42, DDX43, DDX43P2, DDX43P3, DDX46, DDX47, DDX49, DDX5, DDX50, DDX51, DDX52, DDX54, DDX55, DDX56, DDX59, DDX59-AS1, DDX6, DDX60, DDX60L, DEAF1, DECR1,
DECR2, DEDD, DEDD2, DEF6, DEF8, DEFA4, DEFA5, DEFA6, DEFA9P, DEFB114, DEFB115, DEFB116, DEFB118, DEFB123, DEFB124, DEFB127, DEFB128, DEFB132, DEGS1, DEGS2, DEK, DELE1, DELEC1, DEMA1, DENND10,
DENND11, DENND1A, DENND1B, DENND1C, DENND2A, DENND2B, DENND2C, DENND2D, DENND3, DENND3-AS1, DENND4A, DENND4B, DENND4C, DENND5A, DENND5B, DENND5B-AS1, DENND6A, DENND6A-DT, DENND6B, DENR, DENRP4, DEPDC1, DEPDC1-AS1, DEPDC1-AS2, DEPDC1B,
DEPDC4, DEPDC5, DEPDC7, DEPP1, DEPTOR, DERA, DERL1, DERL2, DERL3, DES, DESI1, DESI2, DET1, DEUP1, DEXI, DFFA, DFFB, DGAT1, DGAT2, DGAT2-DT, DGAT2L7P, DGCR10, DGCR11, DGCR2, DGCR5,
DGCR6L, DGCR8, DGKA, DGKB, DGKD, DGKE, DGKG, DGKH, DGKI, DGKQ, DGKZ, DGLUCY, DGUOK, DGUOK-AS1, DHCR24, DHCR7, DHCR7-DT, DHDDS, DHDH, DHFR, DHFR2, DHH-AS1, DHODH, DHPS, DHRS1,
DHRS11, DHRS12, DHRS13, DHRS2, DHRS3, DHRS4, DHRS4-AS1, DHRS4L1, DHRS4L2, DHRS7, DHRS7B, DHRS7C, DHRS9, DHTKD1, DHX15, DHX16, DHX29, DHX30, DHX32, DHX33, DHX34, DHX35, DHX36, DHX37, DHX38,
DHX40, DHX40P1, DHX57, DHX58, DHX8, DHX9, DIABLO, DIAPH1, DIAPH1-AS1, DIAPH2, DIAPH2-AS1, DIAPH3, DIAPH3-AS1, DICER1, DICER1-AS1, DIDO1, DIMT1, DIMT1P1, DIO1, DIO2, DIO2-AS1, DIO3, DIO3OS, DIP2A, DIP2B,
DIP2C, DIP2C-AS1, DIP2C-AS2, DIPK1A, DIPK1B, DIPK2A, DIPK2B, DIRAS2, DIRAS3, DIRC3, DIS3, DIS3L, DIS3L-AS1, DIS3L2, DIS3L2P1, DISC1, DISP1, DISP2, DISP3, DIXDC1, DKC1, DKFZP434A062, DKK1, DKK2, DKK3,
DKKL1, DLAT, DLC1, DLD, DLEC1, DLEU1-AS1, DLEU2, DLEU7-AS1, DLG1, DLG1-AS1, DLG2, DLG3, DLG3-AS1, DLG4, DLG5, DLGAP1, DLGAP1-AS3, DLGAP1-AS4, DLGAP1-AS6, DLGAP2, DLGAP3, DLGAP4, DLGAP4-AS1, DLGAP5, DLK1,
DLK2, DLL1, DLL3, DLL4, DLST, DLX1, DLX2, DLX2-DT, DLX3, DLX4, DLX5, DLX6, DMAC2, DMAC2L, DMAP1, DMBT1, DMBT1L1, DMBX1, DMC1, DMD, DMGDH, DMKN, DMP1-AS1, DMPK, DMRT2,
DMRTA1, DMRTA2, DMRTC2, DMTF1, DMTF1-AS1, DMTN, DMWD, DMXL1, DMXL2, DNA2, DNAAF1, DNAAF10, DNAAF11, DNAAF19, DNAAF2, DNAAF3, DNAAF4, DNAAF4-CCPG1, DNAAF5, DNAAF6, DNAAF8, DNAAF9, DNAH1, DNAH10, DNAH11,
DNAH12, DNAH14, DNAH17, DNAH2, DNAH3, DNAH5, DNAH6, DNAH7, DNAH8, DNAH9, DNAI1, DNAI2, DNAI3, DNAI4, DNAI7, DNAJA1, DNAJA1P1, DNAJA1P2, DNAJA1P4, DNAJA2, DNAJA2-DT, DNAJA3, DNAJA4, DNAJA4-DT, DNAJB1,
DNAJB11, DNAJB12, DNAJB13, DNAJB14, DNAJB2, DNAJB3, DNAJB4, DNAJB5, DNAJB5-DT, DNAJB5P1, DNAJB6, DNAJB6P1, DNAJB6P5, DNAJB6P8, DNAJB7, DNAJB8, DNAJB9, DNAJC1, DNAJC10, DNAJC11, DNAJC12, DNAJC13, DNAJC14, DNAJC16, DNAJC17,
DNAJC18, DNAJC19, DNAJC19P2, DNAJC19P4, DNAJC2, DNAJC21, DNAJC24, DNAJC25, DNAJC25-GNG10, DNAJC27, DNAJC27-AS1, DNAJC28, DNAJC3, DNAJC3-DT, DNAJC30, DNAJC4, DNAJC5, DNAJC5B, DNAJC5G, DNAJC6, DNAJC7, DNAJC8, DNAJC9, DNAJC9-AS1, DNAL1,
DNAL4, DNALI1, DNASE1, DNASE1L1, DNASE1L2, DNASE1L3, DNASE2, DNASE2B, DNER, DNHD1, DNLZ, DNM1, DNM1L, DNM1P17, DNM1P33, DNM1P46, DNM1P49, DNM2, DNM3, DNM3-IT1, DNMBP, DNMBP-AS1, DNMT1, DNMT3A, DNMT3B,
DNPEP, DNPEP-AS1, DNPH1, DNTTIP1, DNTTIP2, DOC2A, DOC2B, DOCK1, DOCK10, DOCK11, DOCK11P1, DOCK2, DOCK3, DOCK4, DOCK5, DOCK6, DOCK7, DOCK7-DT, DOCK8, DOCK9, DOHH, DOK1, DOK2, DOK3, DOK4,
DOK5, DOK6, DOK7, DOLK, DOLPP1, DONSON, DOP1A, DOP1B, DORIP1, DOT1L, DOT1L-AS1, DPAGT1, DPCD, DPEP1, DPEP2, DPF1, DPF2, DPF3, DPH1, DPH2, DPH3, DPH5, DPH5-DT, DPH6, DPH6-DT,
DPH7, DPM1, DPM2, DPM3, DPP10-AS3, DPP3, DPP3P2, DPP4, DPP6, DPP7, DPP8, DPP9, DPP9-AS1, DPPA2, DPPA3P12, DPPA3P6, DPPA3P7, DPPA4P2, DPPA5, DPRXP3, DPT, DPY19L1, DPY19L2, DPY19L2P1, DPY19L2P2,
DPY19L2P3, DPY19L2P4, DPY19L2P5, DPY19L3, DPY19L3-DT, DPY19L4, DPY30, DPYD, DPYD-AS1, DPYD-AS2, DPYS, DPYSL2, DPYSL3, DPYSL4, DPYSL5, DQX1, DR1, DRAM1, DRAM2, DRAP1, DRC1, DRC10, DRC11, DRC11L, DRC12,
DRC2, DRC3, DRC4, DRC5, DRC7, DRC8, DRC9, DRD1, DRD2, DRD4, DRG1, DRG2, DRGX, DROSHA, DRP2, DSC1, DSC2, DSCAM, DSCAM-AS1, DSCAM-IT1, DSCAML1, DSCC1, DSCR4, DSCR8, DSCR9,
DSE, DSEL, DSEL-AS1, DSG1-AS1, DSG2, DSG3, DSN1, DSP, DSP-AS1, DSPP, DST, DSTN, DSTNP2, DSTYK, DTD1, DTD2, DTHD1, DTL, DTNA, DTNA-AS1, DTNB, DTNBP1, DTWD1, DTWD1P1, DTWD2,
DTX1, DTX2, DTX2P1-UPK3BP1-PMS2P11, DTX3, DTX3L, DTX4, DTYMK, DUBR, DUOX1, DUOXA1, DUS1L, DUS2, DUS3L, DUS4L, DUSP1, DUSP10, DUSP11, DUSP12, DUSP13B, DUSP14, DUSP15, DUSP16, DUSP18, DUSP19, DUSP2,
DUSP22, DUSP23, DUSP28, DUSP29, DUSP3, DUSP4, DUSP5, DUSP6, DUSP7, DUSP8, DUSP9, DUT, DUT-AS1, DUTP6, DUX4, DUX4L17, DUX4L18, DUX4L26, DUX4L34, DUX4L37, DUXAP1, DUXB, DVL1, DVL2, DVL3,
DXO, DYDC1, DYDC2, DYM, DYM-AS1, DYNC1H1, DYNC1I1, DYNC1I2, DYNC1I2P1, DYNC1LI1, DYNC1LI2, DYNC1LI2-DT, DYNC2H1, DYNC2I1, DYNC2I2, DYNC2LI1, DYNLL1, DYNLL1P6, DYNLL2, DYNLL2-DT, DYNLRB1, DYNLRB2, DYNLT1, DYNLT2, DYNLT2B,
DYNLT3, DYNLT4, DYNLT5, DYRK1A, DYRK1B, DYRK2, DYRK3, DYRK3-AS1, DYRK4, DYSF, DZANK1, DZIP1, DZIP1L, DZIP3, E2F1, E2F2, E2F3, E2F3-IT1, E2F4, E2F5, E2F6, E2F7, E2F8, E4F1, EAF1,
EAF2, EAPP, EARS2, EBAG9, EBF1, EBF2, EBF3, EBF4, EBI3, EBLN1, EBLN3P, EBNA1BP2, EBP, EBPL, ECD, ECE1, ECE1-AS1, ECE2, ECEL1, ECEL1P2, ECH1, ECHDC1, ECHDC2, ECHDC3, ECHS1,
ECI1, ECI1-AS1, ECI2, ECI2-DT, ECM1, ECM2, ECPAS, ECRG4, ECSCR, ECSIT, ECT2, EDA, EDA2R, EDAR, EDARADD, EDC3, EDC4, EDDM13, EDDM3B, EDEM1, EDEM2, EDEM3, EDF1, EDIL3, EDIL3-DT,
EDN1, EDN2, EDN3, EDNRA, EDNRB, EDRF1, EDRF1-AS1, EDRF1-DT, EEA1, EED, EEF1A1, EEF1A1P10, EEF1A1P19, EEF1A1P20, EEF1A1P23, EEF1A1P35, EEF1A1P4, EEF1A1P42, EEF1A1P45, EEF1A2, EEF1AKMT1, EEF1AKMT2, EEF1AKMT3, EEF1B2, EEF1B2P2,
EEF1B2P3, EEF1B2P5, EEF1B2P8, EEF1D, EEF1DP1, EEF1DP5, EEF1DP6, EEF1DP7, EEF1DP8, EEF1E1, EEF1G, EEF1GP3, EEF1GP4, EEF1GP7, EEF2, EEF2K, EEF2KMT, EEFSEC, EEIG1, EEIG2, EEPD1, EFCAB10, EFCAB11, EFCAB12, EFCAB13,
EFCAB14, EFCAB14-AS1, EFCAB3, EFCAB5, EFCAB6, EFCAB6-DT, EFCAB7, EFCAB8, EFCC1, EFEMP1, EFEMP2, EFHB, EFHC1, EFHC2, EFHD1, EFHD2, EFL1, EFNA1, EFNA3, EFNA4, EFNA4-EFNA3, EFNA5, EFNB1, EFNB2, EFNB3,
EFR3A, EFR3B, EFTUD2, EGF, EGFL7, EGFL8, EGFLAM, EGFLAM-AS1, EGFLAM-AS2, EGFLAM-AS4, EGFLAM-AS5, EGFR, EGFR-AS1, EGILA, EGLN1, EGLN2, EGLN3, EGOT, EGR1, EGR2, EGR3, EGR4, EHBP1, EHBP1-AS1, EHBP1L1,
EHD1, EHD2, EHD3, EHD4, EHD4-AS1, EHF, EHHADH, EHMT1, EHMT2, EHMT2-AS1, EI24, EID1, EID2, EID2B, EID3, EIF1, EIF1AD, EIF1AX, EIF1AX-AS1, EIF1AY, EIF1B, EIF2A, EIF2AK1, EIF2AK1P1, EIF2AK2,
EIF2AK3, EIF2AK3-AS1, EIF2AK3-DT, EIF2AK4, EIF2AP3, EIF2B1, EIF2B2, EIF2B3, EIF2B4, EIF2B5, EIF2D, EIF2S1, EIF2S2, EIF2S3, EIF2S3B, EIF3A, EIF3B, EIF3D, EIF3E, EIF3EP2, EIF3F, EIF3G, EIF3H, EIF3I, EIF3IP2,
EIF3J, EIF3J-DT, EIF3K, EIF3L, EIF3M, EIF4A1, EIF4A1P12, EIF4A1P7, EIF4A2, EIF4A3, EIF4B, EIF4BP2, EIF4BP3, EIF4E, EIF4E1B, EIF4E2, EIF4E3, EIF4EBP1, EIF4EBP2, EIF4EBP3, EIF4ENIF1, EIF4G1, EIF4G2, EIF4G3, EIF4H,
EIF5, EIF5A, EIF5A2, EIF5AP2, EIF5B, EIF6, EIPR1, ELAC1, ELAC2, ELANE, ELAPOR1, ELAPOR2, ELAVL1, ELAVL2, ELAVL4, ELF1, ELF2, ELF3, ELF4, ELF5, ELFN1, ELFN1-AS1, ELFN2, ELK1, ELK2AP,
ELK3, ELK4, ELL, ELL2, ELL2P2, ELL2P3, ELL3, ELMO1, ELMO2, ELMO3, ELMOD1, ELMOD2, ELMOD3, ELN, ELN-AS1, ELOA, ELOA-AS1, ELOA2, ELOA3D, ELOB, ELOBP1, ELOBP3, ELOBP4, ELOC, ELOCP18,
ELOF1, ELOVL1, ELOVL2, ELOVL2-AS1, ELOVL3, ELOVL4, ELOVL5, ELOVL6, ELOVL7, ELP1, ELP2, ELP3, ELP4, ELP5, ELP6, ELSPBP1, EMB, EMBP1, EMC1, EMC1-AS1, EMC10, EMC2, EMC3, EMC4, EMC6,
EMC7, EMC8, EMC9, EMCN, EMD, EME1, EME2, EMG1, EMG1-1, EMID1, EMILIN1, EMILIN2, EMILIN3, EML1, EML2, EML2-AS1, EML3, EML4, EML4-AS1, EML5, EML6, EMP1, EMP2, EMP3, EMSY,
EMSY-DT, EMX1, EMX2, EMX2OS, EN1, EN2, EN2-DT, ENAH, ENAM, ENC1, ENDOD1, ENDOG, ENDOU, ENDOV, ENG, ENGASE, ENHO, ENKD1, ENKUR, ENO1, ENO1-AS1, ENO1P1, ENO1P3, ENO2, ENO3,
ENO4, ENOPH1, ENOSF1, ENOX1, ENOX2, ENPEP, ENPP1, ENPP2, ENPP3, ENPP4, ENPP5, ENPP6, ENPP7, ENPP7P10, ENPP7P2, ENPP7P4, ENPP7P7, ENSA, ENSG00000004866, ENSG00000018607, ENSG00000063587, ENSG00000064489, ENSG00000100101, ENSG00000101883, ENSG00000103200,
ENSG00000103472, ENSG00000103832, ENSG00000105694, ENSG00000105793, ENSG00000105889, ENSG00000105988, ENSG00000106540, ENSG00000108442, ENSG00000108516, ENSG00000111671, ENSG00000111780, ENSG00000111850, ENSG00000112541, ENSG00000114374, ENSG00000115239, ENSG00000116652, ENSG00000116957, ENSG00000118976, ENSG00000118990, ENSG00000119660, ENSG00000119812, ENSG00000120341, ENSG00000120709, ENSG00000122043, ENSG00000122872,
ENSG00000123009, ENSG00000123870, ENSG00000124097, ENSG00000124224, ENSG00000124593, ENSG00000125514, ENSG00000125695, ENSG00000125899, ENSG00000126861, ENSG00000128438, ENSG00000130201, ENSG00000130703, ENSG00000131152, ENSG00000131982, ENSG00000132204, ENSG00000132832, ENSG00000133475, ENSG00000133808, ENSG00000133961, ENSG00000137843, ENSG00000139323, ENSG00000140650, ENSG00000141028, ENSG00000141858, ENSG00000141979,
ENSG00000142539, ENSG00000144455, ENSG00000144785, ENSG00000145075, ENSG00000145391, ENSG00000145835, ENSG00000145979, ENSG00000146147, ENSG00000146521, ENSG00000148362, ENSG00000149557, ENSG00000150076, ENSG00000150526, ENSG00000151067, ENSG00000151327, ENSG00000151611, ENSG00000152926, ENSG00000154874, ENSG00000156273, ENSG00000157306, ENSG00000158169, ENSG00000158747, ENSG00000159216, ENSG00000159239, ENSG00000159712,
ENSG00000162840, ENSG00000163156, ENSG00000163602, ENSG00000164053, ENSG00000164393, ENSG00000164616, ENSG00000165121, ENSG00000166104, ENSG00000166272, ENSG00000166530, ENSG00000166848, ENSG00000166984, ENSG00000167459, ENSG00000167774, ENSG00000167807, ENSG00000168129, ENSG00000168746, ENSG00000168852, ENSG00000169075, ENSG00000169084, ENSG00000169093, ENSG00000169253, ENSG00000170089, ENSG00000170647, ENSG00000170688,
ENSG00000170919, ENSG00000171570, ENSG00000171714, ENSG00000172014, ENSG00000172186, ENSG00000172746, ENSG00000172912, ENSG00000172971, ENSG00000172974, ENSG00000173366, ENSG00000173867, ENSG00000173954, ENSG00000174028, ENSG00000174403, ENSG00000174678, ENSG00000174680, ENSG00000174715, ENSG00000174840, ENSG00000175170, ENSG00000175779, ENSG00000175841, ENSG00000176007, ENSG00000176043, ENSG00000176124, ENSG00000176183,
ENSG00000176222, ENSG00000176243, ENSG00000176268, ENSG00000176510, ENSG00000176654, ENSG00000176659, ENSG00000176700, ENSG00000176752, ENSG00000176761, ENSG00000176857, ENSG00000176882, ENSG00000176912, ENSG00000176933, ENSG00000176998, ENSG00000177173, ENSG00000177261, ENSG00000177337, ENSG00000177418, ENSG00000177447, ENSG00000177738, ENSG00000177822, ENSG00000177855, ENSG00000178082, ENSG00000178130, ENSG00000178146,
ENSG00000178556, ENSG00000178596, ENSG00000178631, ENSG00000178636, ENSG00000178734, ENSG00000178836, ENSG00000178882, ENSG00000179031, ENSG00000179038, ENSG00000179082, ENSG00000179101, ENSG00000179141, ENSG00000179362, ENSG00000179420, ENSG00000180071, ENSG00000180105, ENSG00000180172, ENSG00000180221, ENSG00000180385, ENSG00000180389, ENSG00000180867, ENSG00000181135, ENSG00000181222, ENSG00000181355, ENSG00000181511,
ENSG00000181705, ENSG00000181741, ENSG00000181977, ENSG00000182057, ENSG00000182109, ENSG00000182230, ENSG00000182257, ENSG00000182351, ENSG00000182621, ENSG00000182625, ENSG00000182722, ENSG00000182814, ENSG00000182912, ENSG00000182965, ENSG00000183055, ENSG00000183122, ENSG00000183239, ENSG00000183308, ENSG00000183432, ENSG00000183514, ENSG00000183586, ENSG00000183674, ENSG00000183688, ENSG00000183911, ENSG00000183929,
ENSG00000184012, ENSG00000184055, ENSG00000184068, ENSG00000184188, ENSG00000184220, ENSG00000184414, ENSG00000184523, ENSG00000184612, ENSG00000184617, ENSG00000185168, ENSG00000185221, ENSG00000185319, ENSG00000185607, ENSG00000185638, ENSG00000185641, ENSG00000185960, ENSG00000186047, ENSG00000186184, ENSG00000186223, ENSG00000186301, ENSG00000186369, ENSG00000186448, ENSG00000186493, ENSG00000186854, ENSG00000186940,
ENSG00000187172, ENSG00000187534, ENSG00000187536, ENSG00000187695, ENSG00000187762, ENSG00000187812, ENSG00000188002, ENSG00000188086, ENSG00000188185, ENSG00000188223, ENSG00000188280, ENSG00000188365, ENSG00000188459, ENSG00000188460, ENSG00000188477, ENSG00000188646, ENSG00000188801, ENSG00000188850, ENSG00000189002, ENSG00000189089, ENSG00000189145, ENSG00000196085, ENSG00000196096, ENSG00000196114, ENSG00000196266,
ENSG00000196295, ENSG00000196301, ENSG00000196390, ENSG00000196395, ENSG00000196605, ENSG00000196656, ENSG00000196741, ENSG00000196826, ENSG00000196951, ENSG00000197099, ENSG00000197182, ENSG00000197185, ENSG00000197214, ENSG00000197258, ENSG00000197364, ENSG00000197376, ENSG00000197445, ENSG00000197536, ENSG00000197582, ENSG00000197670, ENSG00000197744, ENSG00000197912, ENSG00000197943, ENSG00000198106, ENSG00000198211,
ENSG00000198277, ENSG00000198454, ENSG00000198526, ENSG00000198580, ENSG00000198738, ENSG00000198788, ENSG00000198923, ENSG00000198948, ENSG00000199480, ENSG00000199719, ENSG00000199730, ENSG00000199815, ENSG00000199883, ENSG00000199906, ENSG00000199927, ENSG00000200084, ENSG00000200385, ENSG00000200475, ENSG00000200488, ENSG00000200649, ENSG00000200783, ENSG00000200814, ENSG00000200895, ENSG00000200966, ENSG00000201384,
ENSG00000201423, ENSG00000201428, ENSG00000201458, ENSG00000201533, ENSG00000201581, ENSG00000201583, ENSG00000201592, ENSG00000201715, ENSG00000201882, ENSG00000201912, ENSG00000202093, ENSG00000202216, ENSG00000202260, ENSG00000202344, ENSG00000202360, ENSG00000203307, ENSG00000203321, ENSG00000203363, ENSG00000203395, ENSG00000203413, ENSG00000203435, ENSG00000203441, ENSG00000203497, ENSG00000203546, ENSG00000203616,
ENSG00000203648, ENSG00000203706, ENSG00000203709, ENSG00000203761, ENSG00000203804, ENSG00000203825, ENSG00000203855, ENSG00000204003, ENSG00000204011, ENSG00000204031, ENSG00000204055, ENSG00000204060, ENSG00000204072, ENSG00000204110, ENSG00000204121, ENSG00000204188, ENSG00000204253, ENSG00000204352, ENSG00000204403, ENSG00000204422, ENSG00000204429, ENSG00000204434, ENSG00000204528, ENSG00000204529, ENSG00000204584,
ENSG00000204652, ENSG00000204662, ENSG00000204670, ENSG00000204685, ENSG00000204709, ENSG00000204791, ENSG00000204860, ENSG00000204872, ENSG00000204904, ENSG00000205018, ENSG00000205056, ENSG00000205100, ENSG00000205105, ENSG00000205360, ENSG00000205361, ENSG00000205414, ENSG00000205433, ENSG00000205464, ENSG00000205488, ENSG00000205534, ENSG00000205579, ENSG00000205596, ENSG00000205622, ENSG00000205625, ENSG00000205682,
ENSG00000205716, ENSG00000205794, ENSG00000205879, ENSG00000205971, ENSG00000206090, ENSG00000206120, ENSG00000206145, ENSG00000206417, ENSG00000206549, ENSG00000206702, ENSG00000206828, ENSG00000206976, ENSG00000211513, ENSG00000211643, ENSG00000211674, ENSG00000211678, ENSG00000211682, ENSG00000211683, ENSG00000211829, ENSG00000212127, ENSG00000212163, ENSG00000212371, ENSG00000212528, ENSG00000212541, ENSG00000212555,
ENSG00000212743, ENSG00000212769, ENSG00000212961, ENSG00000212978, ENSG00000213016, ENSG00000213018, ENSG00000213025, ENSG00000213026, ENSG00000213028, ENSG00000213036, ENSG00000213045, ENSG00000213050, ENSG00000213060, ENSG00000213061, ENSG00000213063, ENSG00000213080, ENSG00000213091, ENSG00000213104, ENSG00000213110, ENSG00000213118, ENSG00000213120, ENSG00000213122, ENSG00000213126, ENSG00000213131, ENSG00000213133,
ENSG00000213153, ENSG00000213159, ENSG00000213160, ENSG00000213170, ENSG00000213172, ENSG00000213177, ENSG00000213184, ENSG00000213189, ENSG00000213194, ENSG00000213197, ENSG00000213201, ENSG00000213204, ENSG00000213205, ENSG00000213209, ENSG00000213210, ENSG00000213228, ENSG00000213234, ENSG00000213236, ENSG00000213237, ENSG00000213262, ENSG00000213277, ENSG00000213297, ENSG00000213303, ENSG00000213328, ENSG00000213332,
ENSG00000213368, ENSG00000213383, ENSG00000213400, ENSG00000213409, ENSG00000213430, ENSG00000213438, ENSG00000213440, ENSG00000213443, ENSG00000213449, ENSG00000213452, ENSG00000213453, ENSG00000213478, ENSG00000213483, ENSG00000213486, ENSG00000213509, ENSG00000213513, ENSG00000213530, ENSG00000213536, ENSG00000213539, ENSG00000213540, ENSG00000213549, ENSG00000213558, ENSG00000213560, ENSG00000213561, ENSG00000213569,
ENSG00000213587, ENSG00000213590, ENSG00000213594, ENSG00000213601, ENSG00000213605, ENSG00000213608, ENSG00000213612, ENSG00000213630, ENSG00000213645, ENSG00000213655, ENSG00000213667, ENSG00000213673, ENSG00000213683, ENSG00000213703, ENSG00000213707, ENSG00000213711, ENSG00000213713, ENSG00000213721, ENSG00000213724, ENSG00000213731, ENSG00000213761, ENSG00000213763, ENSG00000213772, ENSG00000213778, ENSG00000213783,
ENSG00000213786, ENSG00000213790, ENSG00000213830, ENSG00000213857, ENSG00000213875, ENSG00000213877, ENSG00000213881, ENSG00000213885, ENSG00000213888, ENSG00000213904, ENSG00000213926, ENSG00000213946, ENSG00000213962, ENSG00000213964, ENSG00000213976, ENSG00000213999, ENSG00000214009, ENSG00000214018, ENSG00000214027, ENSG00000214041, ENSG00000214045, ENSG00000214051, ENSG00000214067, ENSG00000214089, ENSG00000214106,
ENSG00000214111, ENSG00000214125, ENSG00000214132, ENSG00000214141, ENSG00000214145, ENSG00000214189, ENSG00000214192, ENSG00000214200, ENSG00000214264, ENSG00000214265, ENSG00000214266, ENSG00000214269, ENSG00000214283, ENSG00000214288, ENSG00000214289, ENSG00000214297, ENSG00000214301, ENSG00000214330, ENSG00000214347, ENSG00000214366, ENSG00000214369, ENSG00000214405, ENSG00000214433, ENSG00000214439, ENSG00000214455,
ENSG00000214460, ENSG00000214525, ENSG00000214533, ENSG00000214549, ENSG00000214559, ENSG00000214578, ENSG00000214581, ENSG00000214584, ENSG00000214646, ENSG00000214657, ENSG00000214659, ENSG00000214684, ENSG00000214727, ENSG00000214743, ENSG00000214759, ENSG00000214761, ENSG00000214772, ENSG00000214796, ENSG00000214812, ENSG00000214815, ENSG00000214823, ENSG00000214825, ENSG00000214826, ENSG00000214853, ENSG00000214857,
ENSG00000214869, ENSG00000214875, ENSG00000214880, ENSG00000214881, ENSG00000214888, ENSG00000214889, ENSG00000214890, ENSG00000214900, ENSG00000214904, ENSG00000214908, ENSG00000214973, ENSG00000214976, ENSG00000214999, ENSG00000215002, ENSG00000215006, ENSG00000215023, ENSG00000215049, ENSG00000215057, ENSG00000215067, ENSG00000215093, ENSG00000215094, ENSG00000215105, ENSG00000215110, ENSG00000215117, ENSG00000215146,
ENSG00000215154, ENSG00000215156, ENSG00000215158, ENSG00000215165, ENSG00000215177, ENSG00000215179, ENSG00000215184, ENSG00000215197, ENSG00000215198, ENSG00000215199, ENSG00000215237, ENSG00000215296, ENSG00000215311, ENSG00000215319, ENSG00000215326, ENSG00000215353, ENSG00000215367, ENSG00000215368, ENSG00000215380, ENSG00000215398, ENSG00000215409, ENSG00000215440, ENSG00000215447, ENSG00000215448, ENSG00000215464,
ENSG00000215477, ENSG00000215478, ENSG00000215482, ENSG00000215483, ENSG00000215486, ENSG00000215493, ENSG00000215512, ENSG00000215546, ENSG00000215572, ENSG00000215586, ENSG00000215720, ENSG00000215734, ENSG00000215790, ENSG00000215800, ENSG00000215802, ENSG00000215811, ENSG00000215812, ENSG00000215838, ENSG00000215840, ENSG00000215846, ENSG00000215864, ENSG00000215871, ENSG00000215878, ENSG00000215881, ENSG00000215893,
ENSG00000215900, ENSG00000216285, ENSG00000216307, ENSG00000216316, ENSG00000216331, ENSG00000216352, ENSG00000216364, ENSG00000216378, ENSG00000216425, ENSG00000216439, ENSG00000216519, ENSG00000216523, ENSG00000216621, ENSG00000216624, ENSG00000216657, ENSG00000216663, ENSG00000216687, ENSG00000216710, ENSG00000216723, ENSG00000216740, ENSG00000216753, ENSG00000216775, ENSG00000216781, ENSG00000216811, ENSG00000216813,
ENSG00000216913, ENSG00000216966, ENSG00000217004, ENSG00000217027, ENSG00000217041, ENSG00000217078, ENSG00000217085, ENSG00000217094, ENSG00000217135, ENSG00000217314, ENSG00000217372, ENSG00000217404, ENSG00000217408, ENSG00000217416, ENSG00000217447, ENSG00000217488, ENSG00000217495, ENSG00000217527, ENSG00000217539, ENSG00000217566, ENSG00000217585, ENSG00000217624, ENSG00000217643, ENSG00000217718, ENSG00000217746,
ENSG00000217783, ENSG00000217801, ENSG00000217805, ENSG00000217825, ENSG00000217862, ENSG00000217878, ENSG00000218018, ENSG00000218048, ENSG00000218069, ENSG00000218073, ENSG00000218143, ENSG00000218173, ENSG00000218175, ENSG00000218180, ENSG00000218189, ENSG00000218198, ENSG00000218213, ENSG00000218226, ENSG00000218313, ENSG00000218347, ENSG00000218350, ENSG00000218418, ENSG00000218428, ENSG00000218483, ENSG00000218499,
ENSG00000218502, ENSG00000218537, ENSG00000218574, ENSG00000218586, ENSG00000218596, ENSG00000218617, ENSG00000218672, ENSG00000218713, ENSG00000218732, ENSG00000218748, ENSG00000218749, ENSG00000218803, ENSG00000218834, ENSG00000218868, ENSG00000218890, ENSG00000218902, ENSG00000218976, ENSG00000218980, ENSG00000219027, ENSG00000219039, ENSG00000219085, ENSG00000219088, ENSG00000219149, ENSG00000219159, ENSG00000219163,
ENSG00000219222, ENSG00000219273, ENSG00000219294, ENSG00000219302, ENSG00000219314, ENSG00000219329, ENSG00000219368, ENSG00000219375, ENSG00000219453, ENSG00000219487, ENSG00000219491, ENSG00000219507, ENSG00000219529, ENSG00000219532, ENSG00000219553, ENSG00000219565, ENSG00000219575, ENSG00000219619, ENSG00000219622, ENSG00000219653, ENSG00000219669, ENSG00000219681, ENSG00000219682, ENSG00000219700, ENSG00000219703,
ENSG00000219784, ENSG00000219790, ENSG00000219870, ENSG00000219891, ENSG00000219928, ENSG00000219986, ENSG00000219992, ENSG00000219993, ENSG00000220139, ENSG00000220204, ENSG00000220267, ENSG00000220291, ENSG00000220347, ENSG00000220370, ENSG00000220378, ENSG00000220412, ENSG00000220483, ENSG00000220506, ENSG00000220515, ENSG00000220583, ENSG00000220635, ENSG00000220643, ENSG00000220660, ENSG00000220734, ENSG00000220748,
ENSG00000220758, ENSG00000220804, ENSG00000220848, ENSG00000220884, ENSG00000220908, ENSG00000220924, ENSG00000220949, ENSG00000220960, ENSG00000221406, ENSG00000221514, ENSG00000221711, ENSG00000221879, ENSG00000221891, ENSG00000221990, ENSG00000222210, ENSG00000222386, ENSG00000222397, ENSG00000222438, ENSG00000222439, ENSG00000222460, ENSG00000222496, ENSG00000222515, ENSG00000222744, ENSG00000222895, ENSG00000223006,
ENSG00000223012, ENSG00000223117, ENSG00000223282, ENSG00000223313, ENSG00000223349, ENSG00000223375, ENSG00000223377, ENSG00000223396, ENSG00000223398, ENSG00000223401, ENSG00000223402, ENSG00000223403, ENSG00000223416, ENSG00000223428, ENSG00000223452, ENSG00000223458, ENSG00000223460, ENSG00000223473, ENSG00000223475, ENSG00000223476, ENSG00000223478, ENSG00000223485, ENSG00000223488, ENSG00000223498, ENSG00000223503,
ENSG00000223505, ENSG00000223506, ENSG00000223508, ENSG00000223511, ENSG00000223519, ENSG00000223528, ENSG00000223538, ENSG00000223544, ENSG00000223546, ENSG00000223559, ENSG00000223562, ENSG00000223571, ENSG00000223589, ENSG00000223595, ENSG00000223599, ENSG00000223605, ENSG00000223612, ENSG00000223615, ENSG00000223617, ENSG00000223635, ENSG00000223646, ENSG00000223653, ENSG00000223657, ENSG00000223669, ENSG00000223679
